LINS1 (Homo sapiens): relations recorded in MSigDB transcription factor motif sets

LINS1 has its expression controlled by CBFA2T2; CBFA2T3; EGR4; FOXF2; FOXO1; FOXO4; FOXQ1; HNF4A; MAZ; MYB; PAX4; PCBP1; PPARA; PRRX2; RFX1; RUNX1; SP1; SP3; SPI1; VDR; ZIC1.